# MITF (melanocyte inducing transcription factor)

Organism: Homo sapiens
Source: ChEA3 tissue library, all tissues
Content: genes co-expressed with the factor in samples of this tissue

Co-expressed genes (300):
TYR, MLANA, PMEL, SLC24A5, SLC45A2, TYRP1, DCT, CDK2, GPR143, FMN1, OCA2, CTTN, ASAH1, GSTP1, TRPM1, ANXA5, TBC1D7, PHACTR1, EXOC3, ABCB5, GPNMB, BACE2, SOX10, C10orf90, DAB2,
PPARGC1A, MTMR2, RAB32, CTSA, SGK1, CABLES1, ROPN1B, NQO1, SLC16A6, CD44, TRIM51, HMG20B, MYO5A, RAB38, NNT, OSTM1, CD63, TBC1D16, SLC18B1, RP11-1084J3.1, TFAP2A, TEKTIP1, ALG8, FTH1, LHFPL2,
POPDC3, NT5DC3, TDRD12, RXRG, ST6GALNAC2, SLC35F2, NARS2, GAPDHS, COLGALT1, ALDOA, CDH19, PIR, DSTYK, SDCBP, CYP27A1, SORT1, SVIL, SLC25A5, RHOQ, TRIM63, OSGIN1, FBXO32, GPR161, ST3GAL6, HSPE1P19,
ST3GAL4, C6orf62, GSTO1, GMPR, GSN, SH3TC2, PDE4DIP, CTSL, DYNC2H1, CCDC82, PGM1, MFSD12, STRIP2, SLC5A4, DUSP3, ROPN1, RP11-365D23.2, FAM167B, INPP4B, CD36, MLIP, PPP6R3, STOM, GNS, TRIM26,
RP11-1221G12.2, ITGAV, ALX1, PMP22, TNS3, BIRC5, LRRC37A16P, PLOD3, AC007325.4, SNAI2, ENDOD1, ANO6, VAT1, ATL3, AC013461.1, PROS1, PSMB4, KIF13A, RP11-369J21.13, BIRC7, MRE11, CLCN7, CYB5R1, LIMS1, TRAK2,
KLHL40, LDHA, PLN, PLA2G7, LIMS2, ACP5, HPS5, NPC1, PGM5, GM2A, MYOM1, SAT1, PTTG1IP, NDUFC2, FYCO1, MAGEC1, P2RX7, HTATSF1P2, EDNRB, HEXA, PLA2G4A, CTNNB1, FRMD3, GPR137B, CD68,
CMYA5, LZTS1, TTYH3, SLC1A4, ARHGAP31, SPMIP2, HMCN1, RLBP1, SCGB1C2, CEP57, GAS2L3, NAV2, CRTAP, CRYL1, HOXD8, PSAP, SNCA, CTSB, SCGB1C1, SMYD1, CABP5, EPS8, MSC, FNIP2, CTSD,
MFAP3L, GALK1, MYPN, LDB3, SAMD4A, NPL, SLC5A3, RP11-1180F24.1, TP53TG3F, VWA8, FARP2, PPBPP2, ANKRD28, RP4-718P11.1, AVPI1, CNP, PDE3A, CTSK, TTN, RASSF8, RP11-578F21.9, TREML1, PSMD11, HEXB, PTPRM,
LYST, RP11-3K24.2, UNC45B, AC145212.1, LMOD2, MICE, PTCRA, CHP1, FPR3, PPBP, PPP1R3A, TPCN2, KLF9, ARHGAP10, SERPINF1, TDRD3, LAMP2, IDH3A, FBXO40, XIRP2, CKMT2, CSRP3, ELOVL7, AQP10, NCBP2L,
GLMP, NCEH1, PPP1R12B, GSTA6P, CTNNA3, MAP3K7CL, MFSD1, CTSZ, GBA1, DDX11L9, TPP1, HSPB8, LSMEM1, SNX9, ARHGEF11, ETV5, TIMP2, ITGB3, TRDN, MFRP, CH17-472G23.4, CAVIN2, TXLNB, CAPN3, UGCG,
TNNC1, RNF13, CD84, SLC35F5, MYL3, WI2-1896O14.1, PIP4K2A, ANKRD40, ATP13A3, STYXL2, ZFYVE26, AKAP19, HSPB7, SPCS2, GNG11, MYZAP, TNFRSF14, DDX11L2, RP11-613C6.4, ABL2, CAPG, GNG12, PF4V1, SMPX, MIMS1,
RAP2B, MYOM2, ZNF106, TMEM117, GPI, SPX, ARHGAP18, PPIC, NRAP, SYNM, FKBP15, ILK, SMIM12, WSB2, NPLOC4, TM4SF19, CMTM5, CYFIP1, OBSCN, RGS10, ACTN2, STK32A, FTL, CYGB, ABCD1
